Organism: Homo sapiens
Source: miEAA, GO Annotations indirect mature (part 2 of 2)

microRNAs, continued:
hsa-miR-4717-5p, hsa-miR-4719, hsa-miR-4720-3p, hsa-miR-4720-5p, hsa-miR-4721, hsa-miR-4722-3p, hsa-miR-4722-5p, hsa-miR-4723-3p, hsa-miR-4723-5p, hsa-miR-4724-3p, hsa-miR-4724-5p, hsa-miR-4725-5p, hsa-miR-4726-3p, hsa-miR-4726-5p, hsa-miR-4727-3p, hsa-miR-4727-5p, hsa-miR-4728-3p, hsa-miR-4728-5p, hsa-miR-4729, hsa-miR-4731-3p, hsa-miR-4731-5p, hsa-miR-4732-3p, hsa-miR-4732-5p, hsa-miR-4733-3p, hsa-miR-4733-5p,
hsa-miR-4734, hsa-miR-4735-3p, hsa-miR-4735-5p, hsa-miR-4736, hsa-miR-4738-3p, hsa-miR-4738-5p, hsa-miR-4739, hsa-miR-4740-3p, hsa-miR-4741, hsa-miR-4742-3p, hsa-miR-4742-5p, hsa-miR-4743-3p, hsa-miR-4743-5p, hsa-miR-4744, hsa-miR-4745-3p, hsa-miR-4745-5p, hsa-miR-4746-3p, hsa-miR-4747-3p, hsa-miR-4747-5p, hsa-miR-4748, hsa-miR-4749-3p, hsa-miR-4749-5p, hsa-miR-4750-3p, hsa-miR-4750-5p, hsa-miR-4751,
hsa-miR-4752, hsa-miR-4753-3p, hsa-miR-4753-5p, hsa-miR-4755-3p, hsa-miR-4755-5p, hsa-miR-4756-3p, hsa-miR-4756-5p, hsa-miR-4757-5p, hsa-miR-4758-3p, hsa-miR-4758-5p, hsa-miR-4760-3p, hsa-miR-4760-5p, hsa-miR-4761-3p, hsa-miR-4761-5p, hsa-miR-4762-3p, hsa-miR-4762-5p, hsa-miR-4763-3p, hsa-miR-4763-5p, hsa-miR-4764-3p, hsa-miR-4765, hsa-miR-4766-3p, hsa-miR-4766-5p, hsa-miR-4767, hsa-miR-4768-3p, hsa-miR-4768-5p,
hsa-miR-4769-3p, hsa-miR-4769-5p, hsa-miR-4770, hsa-miR-4772-3p, hsa-miR-4772-5p, hsa-miR-4773, hsa-miR-4774-3p, hsa-miR-4775, hsa-miR-4776-3p, hsa-miR-4776-5p, hsa-miR-4777-3p, hsa-miR-4777-5p, hsa-miR-4778-3p, hsa-miR-4778-5p, hsa-miR-4779, hsa-miR-4780, hsa-miR-4781-3p, hsa-miR-4781-5p, hsa-miR-4782-3p, hsa-miR-4782-5p, hsa-miR-4783-3p, hsa-miR-4783-5p, hsa-miR-4784, hsa-miR-4786-3p, hsa-miR-4786-5p,
hsa-miR-4787-3p, hsa-miR-4787-5p, hsa-miR-4789-3p, hsa-miR-4789-5p, hsa-miR-4790-3p, hsa-miR-4790-5p, hsa-miR-4791, hsa-miR-4793-3p, hsa-miR-4793-5p, hsa-miR-4794, hsa-miR-4795-3p, hsa-miR-4795-5p, hsa-miR-4796-3p, hsa-miR-4797-5p, hsa-miR-4798-3p, hsa-miR-4798-5p, hsa-miR-4799-3p, hsa-miR-4799-5p, hsa-miR-4800-5p, hsa-miR-4801, hsa-miR-4802-3p, hsa-miR-4802-5p, hsa-miR-4803, hsa-miR-4804-3p, hsa-miR-4804-5p,
hsa-miR-483-3p, hsa-miR-483-5p, hsa-miR-484, hsa-miR-485-5p, hsa-miR-486-3p, hsa-miR-486-5p, hsa-miR-487a-3p, hsa-miR-487b-3p, hsa-miR-487b-5p, hsa-miR-488-3p, hsa-miR-488-5p, hsa-miR-489-3p, hsa-miR-490-3p, hsa-miR-490-5p, hsa-miR-491-3p, hsa-miR-491-5p, hsa-miR-493-3p, hsa-miR-493-5p, hsa-miR-494-3p, hsa-miR-494-5p, hsa-miR-495-3p, hsa-miR-495-5p, hsa-miR-496, hsa-miR-497-3p, hsa-miR-497-5p,
hsa-miR-498-5p, hsa-miR-499a-3p, hsa-miR-499a-5p, hsa-miR-499b-3p, hsa-miR-499b-5p, hsa-miR-5000-3p, hsa-miR-5000-5p, hsa-miR-5001-3p, hsa-miR-5001-5p, hsa-miR-5002-3p, hsa-miR-5002-5p, hsa-miR-5003-3p, hsa-miR-5003-5p, hsa-miR-5004-3p, hsa-miR-5004-5p, hsa-miR-5006-3p, hsa-miR-5006-5p, hsa-miR-5007-3p, hsa-miR-5007-5p, hsa-miR-5008-3p, hsa-miR-5008-5p, hsa-miR-5009-3p, hsa-miR-500a-3p, hsa-miR-500a-5p, hsa-miR-500b-3p,
hsa-miR-501-3p, hsa-miR-501-5p, hsa-miR-5010-3p, hsa-miR-5010-5p, hsa-miR-5011-3p, hsa-miR-5011-5p, hsa-miR-502-3p, hsa-miR-502-5p, hsa-miR-503-3p, hsa-miR-503-5p, hsa-miR-504-3p, hsa-miR-504-5p, hsa-miR-5047, hsa-miR-505-3p, hsa-miR-505-5p, hsa-miR-506-3p, hsa-miR-506-5p, hsa-miR-507, hsa-miR-508-3p, hsa-miR-508-5p, hsa-miR-5088-3p, hsa-miR-5088-5p, hsa-miR-5089-5p, hsa-miR-509-3-5p, hsa-miR-509-3p,
hsa-miR-509-5p, hsa-miR-5091, hsa-miR-5092, hsa-miR-5093, hsa-miR-5094, hsa-miR-510-3p, hsa-miR-510-5p, hsa-miR-5100, hsa-miR-511-3p, hsa-miR-511-5p, hsa-miR-512-3p, hsa-miR-512-5p, hsa-miR-513a-3p, hsa-miR-513a-5p, hsa-miR-513b-3p, hsa-miR-513b-5p, hsa-miR-513c-3p, hsa-miR-513c-5p, hsa-miR-514a-3p, hsa-miR-514a-5p, hsa-miR-514b-3p, hsa-miR-514b-5p, hsa-miR-515-3p, hsa-miR-515-5p, hsa-miR-516a-3p,
hsa-miR-516a-5p, hsa-miR-516b-3p, hsa-miR-516b-5p, hsa-miR-517-5p, hsa-miR-517a-3p, hsa-miR-517b-3p, hsa-miR-517c-3p, hsa-miR-5186, hsa-miR-5187-3p, hsa-miR-5187-5p, hsa-miR-5189-3p, hsa-miR-5189-5p, hsa-miR-518a-3p, hsa-miR-518a-5p, hsa-miR-518b, hsa-miR-518c-3p, hsa-miR-518c-5p, hsa-miR-518d-3p, hsa-miR-518e-3p, hsa-miR-518f-3p, hsa-miR-5192, hsa-miR-5193, hsa-miR-5194, hsa-miR-5195-3p, hsa-miR-5196-3p,
hsa-miR-5196-5p, hsa-miR-5197-3p, hsa-miR-5197-5p, hsa-miR-519a-3p, hsa-miR-519b-3p, hsa-miR-519c-3p, hsa-miR-519d-3p, hsa-miR-519d-5p, hsa-miR-519e-3p, hsa-miR-519e-5p, hsa-miR-520a-3p, hsa-miR-520a-5p, hsa-miR-520b-3p, hsa-miR-520c-3p, hsa-miR-520d-3p, hsa-miR-520d-5p, hsa-miR-520e-3p, hsa-miR-520f-3p, hsa-miR-520f-5p, hsa-miR-520g-3p, hsa-miR-520h, hsa-miR-521, hsa-miR-522-3p, hsa-miR-524-5p, hsa-miR-525-5p,
hsa-miR-526b-3p, hsa-miR-526b-5p, hsa-miR-527, hsa-miR-532-3p, hsa-miR-532-5p, hsa-miR-539-5p, hsa-miR-541-3p, hsa-miR-541-5p, hsa-miR-542-3p, hsa-miR-542-5p, hsa-miR-543, hsa-miR-544a, hsa-miR-544b, hsa-miR-545-3p, hsa-miR-545-5p, hsa-miR-548a-3p, hsa-miR-548a-5p, hsa-miR-548aa, hsa-miR-548ab, hsa-miR-548ac, hsa-miR-548ad-3p, hsa-miR-548ad-5p, hsa-miR-548ae-3p, hsa-miR-548ae-5p, hsa-miR-548ag,
hsa-miR-548ah-3p, hsa-miR-548ah-5p, hsa-miR-548ai, hsa-miR-548aj-3p, hsa-miR-548aj-5p, hsa-miR-548ak, hsa-miR-548am-3p, hsa-miR-548am-5p, hsa-miR-548an, hsa-miR-548ao-3p, hsa-miR-548ao-5p, hsa-miR-548ap-3p, hsa-miR-548ap-5p, hsa-miR-548aq-3p, hsa-miR-548aq-5p, hsa-miR-548ar-3p, hsa-miR-548ar-5p, hsa-miR-548as-3p, hsa-miR-548as-5p, hsa-miR-548at-3p, hsa-miR-548at-5p, hsa-miR-548au-3p, hsa-miR-548au-5p, hsa-miR-548av-3p, hsa-miR-548av-5p,
hsa-miR-548aw, hsa-miR-548ax, hsa-miR-548ay-3p, hsa-miR-548ay-5p, hsa-miR-548az-3p, hsa-miR-548az-5p, hsa-miR-548b-3p, hsa-miR-548b-5p, hsa-miR-548ba, hsa-miR-548bb-3p, hsa-miR-548bb-5p, hsa-miR-548c-3p, hsa-miR-548c-5p, hsa-miR-548d-3p, hsa-miR-548d-5p, hsa-miR-548e-3p, hsa-miR-548e-5p, hsa-miR-548f-3p, hsa-miR-548f-5p, hsa-miR-548g-3p, hsa-miR-548g-5p, hsa-miR-548h-3p, hsa-miR-548h-5p, hsa-miR-548i, hsa-miR-548j-3p,
hsa-miR-548j-5p, hsa-miR-548k, hsa-miR-548l, hsa-miR-548m, hsa-miR-548n, hsa-miR-548o-3p, hsa-miR-548o-5p, hsa-miR-548p, hsa-miR-548q, hsa-miR-548s, hsa-miR-548t-3p, hsa-miR-548t-5p, hsa-miR-548u, hsa-miR-548v, hsa-miR-548w, hsa-miR-548x-3p, hsa-miR-548x-5p, hsa-miR-548y, hsa-miR-548z, hsa-miR-549a-3p, hsa-miR-550a-3-5p, hsa-miR-550a-3p, hsa-miR-550a-5p, hsa-miR-550b-2-5p, hsa-miR-550b-3p,
hsa-miR-551b-5p, hsa-miR-552-3p, hsa-miR-552-5p, hsa-miR-554, hsa-miR-556-3p, hsa-miR-556-5p, hsa-miR-557, hsa-miR-5571-3p, hsa-miR-5571-5p, hsa-miR-5579-3p, hsa-miR-5579-5p, hsa-miR-558, hsa-miR-5580-3p, hsa-miR-5580-5p, hsa-miR-5581-3p, hsa-miR-5581-5p, hsa-miR-5582-3p, hsa-miR-5582-5p, hsa-miR-5583-3p, hsa-miR-5583-5p, hsa-miR-5584-3p, hsa-miR-5584-5p, hsa-miR-5585-3p, hsa-miR-5585-5p, hsa-miR-5586-3p,
hsa-miR-5587-3p, hsa-miR-5587-5p, hsa-miR-5588-3p, hsa-miR-5588-5p, hsa-miR-5589-3p, hsa-miR-5589-5p, hsa-miR-559, hsa-miR-5590-3p, hsa-miR-5591-3p, hsa-miR-5591-5p, hsa-miR-561-3p, hsa-miR-561-5p, hsa-miR-562, hsa-miR-564, hsa-miR-567, hsa-miR-568, hsa-miR-5680, hsa-miR-5681a, hsa-miR-5682, hsa-miR-5683, hsa-miR-5684, hsa-miR-5685, hsa-miR-5688, hsa-miR-5689, hsa-miR-5690,
hsa-miR-5691, hsa-miR-5692a, hsa-miR-5692b, hsa-miR-5692c, hsa-miR-5693, hsa-miR-5694, hsa-miR-5695, hsa-miR-5696, hsa-miR-5697, hsa-miR-5698, hsa-miR-5699-3p, hsa-miR-5699-5p, hsa-miR-570-3p, hsa-miR-570-5p, hsa-miR-5700, hsa-miR-5701, hsa-miR-5702, hsa-miR-5703, hsa-miR-5704, hsa-miR-5706, hsa-miR-571, hsa-miR-572, hsa-miR-573, hsa-miR-5739, hsa-miR-574-3p,
hsa-miR-574-5p, hsa-miR-576-5p, hsa-miR-577, hsa-miR-578, hsa-miR-5787, hsa-miR-579-3p, hsa-miR-580-3p, hsa-miR-580-5p, hsa-miR-581, hsa-miR-582-3p, hsa-miR-582-5p, hsa-miR-583, hsa-miR-584-3p, hsa-miR-584-5p, hsa-miR-587, hsa-miR-588, hsa-miR-589-3p, hsa-miR-590-3p, hsa-miR-590-5p, hsa-miR-591, hsa-miR-592, hsa-miR-593-3p, hsa-miR-595, hsa-miR-596, hsa-miR-597-3p,
hsa-miR-597-5p, hsa-miR-598-3p, hsa-miR-598-5p, hsa-miR-599, hsa-miR-600, hsa-miR-603, hsa-miR-605-3p, hsa-miR-605-5p, hsa-miR-607, hsa-miR-6070, hsa-miR-6072, hsa-miR-6073, hsa-miR-6074, hsa-miR-6076, hsa-miR-6077, hsa-miR-6079, hsa-miR-608, hsa-miR-6081, hsa-miR-6083, hsa-miR-6085, hsa-miR-6086, hsa-miR-6088, hsa-miR-6089, hsa-miR-609, hsa-miR-6090,
hsa-miR-610, hsa-miR-612, hsa-miR-6124, hsa-miR-6125, hsa-miR-6126, hsa-miR-6127, hsa-miR-6128, hsa-miR-6129, hsa-miR-613, hsa-miR-6130, hsa-miR-6131, hsa-miR-6132, hsa-miR-6133, hsa-miR-6134, hsa-miR-615-3p, hsa-miR-615-5p, hsa-miR-616-3p, hsa-miR-616-5p, hsa-miR-6165, hsa-miR-618, hsa-miR-619-3p, hsa-miR-619-5p, hsa-miR-620, hsa-miR-622, hsa-miR-623,
hsa-miR-624-3p, hsa-miR-624-5p, hsa-miR-625-3p, hsa-miR-625-5p, hsa-miR-626, hsa-miR-627-3p, hsa-miR-627-5p, hsa-miR-628-3p, hsa-miR-628-5p, hsa-miR-629-3p, hsa-miR-629-5p, hsa-miR-630, hsa-miR-631, hsa-miR-633, hsa-miR-635, hsa-miR-636, hsa-miR-637, hsa-miR-640, hsa-miR-641, hsa-miR-642a-3p, hsa-miR-642a-5p, hsa-miR-642b-3p, hsa-miR-642b-5p, hsa-miR-644a, hsa-miR-646,
hsa-miR-647, hsa-miR-648, hsa-miR-649, hsa-miR-6499-3p, hsa-miR-6499-5p, hsa-miR-650, hsa-miR-6500-3p, hsa-miR-6500-5p, hsa-miR-6501-3p, hsa-miR-6501-5p, hsa-miR-6502-3p, hsa-miR-6502-5p, hsa-miR-6504-3p, hsa-miR-6504-5p, hsa-miR-6505-3p, hsa-miR-6506-5p, hsa-miR-6507-3p, hsa-miR-6507-5p, hsa-miR-6508-3p, hsa-miR-6508-5p, hsa-miR-6509-3p, hsa-miR-651-3p, hsa-miR-651-5p, hsa-miR-6510-5p, hsa-miR-6511a-3p,
hsa-miR-6511a-5p, hsa-miR-6511b-3p, hsa-miR-6511b-5p, hsa-miR-6512-3p, hsa-miR-6513-3p, hsa-miR-6513-5p, hsa-miR-6514-3p, hsa-miR-6514-5p, hsa-miR-6515-3p, hsa-miR-6515-5p, hsa-miR-6516-3p, hsa-miR-6516-5p, hsa-miR-652-3p, hsa-miR-652-5p, hsa-miR-653-5p, hsa-miR-654-3p, hsa-miR-654-5p, hsa-miR-655-3p, hsa-miR-655-5p, hsa-miR-656-3p, hsa-miR-657, hsa-miR-658, hsa-miR-660-3p, hsa-miR-660-5p, hsa-miR-661,
hsa-miR-663a, hsa-miR-663b, hsa-miR-664a-3p, hsa-miR-664a-5p, hsa-miR-664b-3p, hsa-miR-664b-5p, hsa-miR-665, hsa-miR-668-5p, hsa-miR-670-3p, hsa-miR-670-5p, hsa-miR-671-5p, hsa-miR-6715a-3p, hsa-miR-6715b-3p, hsa-miR-6715b-5p, hsa-miR-6716-3p, hsa-miR-6716-5p, hsa-miR-6717-5p, hsa-miR-6718-5p, hsa-miR-6720-3p, hsa-miR-6720-5p, hsa-miR-6721-5p, hsa-miR-6722-3p, hsa-miR-6722-5p, hsa-miR-6724-5p, hsa-miR-6726-3p,
hsa-miR-6726-5p, hsa-miR-6727-3p, hsa-miR-6728-3p, hsa-miR-6728-5p, hsa-miR-6729-3p, hsa-miR-6729-5p, hsa-miR-6730-3p, hsa-miR-6730-5p, hsa-miR-6731-3p, hsa-miR-6731-5p, hsa-miR-6732-3p, hsa-miR-6732-5p, hsa-miR-6733-3p, hsa-miR-6733-5p, hsa-miR-6734-3p, hsa-miR-6734-5p, hsa-miR-6735-5p, hsa-miR-6736-3p, hsa-miR-6736-5p, hsa-miR-6737-3p, hsa-miR-6737-5p, hsa-miR-6738-3p, hsa-miR-6738-5p, hsa-miR-6739-3p, hsa-miR-6739-5p,
hsa-miR-6740-3p, hsa-miR-6740-5p, hsa-miR-6741-3p, hsa-miR-6741-5p, hsa-miR-6742-3p, hsa-miR-6742-5p, hsa-miR-6743-5p, hsa-miR-6744-3p, hsa-miR-6744-5p, hsa-miR-6745, hsa-miR-6746-5p, hsa-miR-6747-3p, hsa-miR-6747-5p, hsa-miR-6748-3p, hsa-miR-6748-5p, hsa-miR-6749-3p, hsa-miR-675-3p, hsa-miR-675-5p, hsa-miR-6750-3p, hsa-miR-6750-5p, hsa-miR-6751-3p, hsa-miR-6751-5p, hsa-miR-6752-5p, hsa-miR-6753-3p, hsa-miR-6753-5p,
hsa-miR-6754-3p, hsa-miR-6754-5p, hsa-miR-6755-3p, hsa-miR-6755-5p, hsa-miR-6756-3p, hsa-miR-6756-5p, hsa-miR-6757-5p, hsa-miR-6758-3p, hsa-miR-6758-5p, hsa-miR-6759-3p, hsa-miR-6759-5p, hsa-miR-676-5p, hsa-miR-6760-3p, hsa-miR-6760-5p, hsa-miR-6761-3p, hsa-miR-6761-5p, hsa-miR-6762-5p, hsa-miR-6763-5p, hsa-miR-6764-3p, hsa-miR-6764-5p, hsa-miR-6765-3p, hsa-miR-6765-5p, hsa-miR-6766-3p, hsa-miR-6766-5p, hsa-miR-6767-3p,
hsa-miR-6768-3p, hsa-miR-6768-5p, hsa-miR-6769a-3p, hsa-miR-6769a-5p, hsa-miR-6769b-3p, hsa-miR-6769b-5p, hsa-miR-6770-5p, hsa-miR-6771-3p, hsa-miR-6771-5p, hsa-miR-6772-3p, hsa-miR-6772-5p, hsa-miR-6773-3p, hsa-miR-6773-5p, hsa-miR-6774-5p, hsa-miR-6776-3p, hsa-miR-6776-5p, hsa-miR-6777-3p, hsa-miR-6777-5p, hsa-miR-6778-3p, hsa-miR-6778-5p, hsa-miR-6779-3p, hsa-miR-6779-5p, hsa-miR-6780a-3p, hsa-miR-6780a-5p, hsa-miR-6780b-3p,
hsa-miR-6781-3p, hsa-miR-6781-5p, hsa-miR-6782-3p, hsa-miR-6782-5p, hsa-miR-6783-3p, hsa-miR-6783-5p, hsa-miR-6784-3p, hsa-miR-6785-5p, hsa-miR-6786-5p, hsa-miR-6787-3p, hsa-miR-6787-5p, hsa-miR-6788-5p, hsa-miR-6789-5p, hsa-miR-6790-3p, hsa-miR-6790-5p, hsa-miR-6791-3p, hsa-miR-6791-5p, hsa-miR-6792-3p, hsa-miR-6792-5p, hsa-miR-6793-3p, hsa-miR-6793-5p, hsa-miR-6794-3p, hsa-miR-6794-5p, hsa-miR-6795-3p, hsa-miR-6796-3p,
hsa-miR-6796-5p, hsa-miR-6797-3p, hsa-miR-6797-5p, hsa-miR-6798-3p, hsa-miR-6798-5p, hsa-miR-6799-5p, hsa-miR-6800-3p, hsa-miR-6800-5p, hsa-miR-6801-5p, hsa-miR-6802-3p, hsa-miR-6802-5p, hsa-miR-6803-3p, hsa-miR-6803-5p, hsa-miR-6804-3p, hsa-miR-6804-5p, hsa-miR-6805-3p, hsa-miR-6805-5p, hsa-miR-6806-3p, hsa-miR-6806-5p, hsa-miR-6807-5p, hsa-miR-6808-3p, hsa-miR-6808-5p, hsa-miR-6809-3p, hsa-miR-6809-5p, hsa-miR-6810-5p,
hsa-miR-6811-3p, hsa-miR-6811-5p, hsa-miR-6812-3p, hsa-miR-6812-5p, hsa-miR-6813-3p, hsa-miR-6813-5p, hsa-miR-6814-3p, hsa-miR-6814-5p, hsa-miR-6815-3p, hsa-miR-6815-5p, hsa-miR-6816-3p, hsa-miR-6816-5p, hsa-miR-6817-3p, hsa-miR-6817-5p, hsa-miR-6818-3p, hsa-miR-6818-5p, hsa-miR-6819-3p, hsa-miR-6819-5p, hsa-miR-6820-5p, hsa-miR-6821-3p, hsa-miR-6822-3p, hsa-miR-6822-5p, hsa-miR-6823-3p, hsa-miR-6823-5p, hsa-miR-6824-3p,
hsa-miR-6824-5p, hsa-miR-6825-5p, hsa-miR-6826-3p, hsa-miR-6826-5p, hsa-miR-6827-3p, hsa-miR-6827-5p, hsa-miR-6828-3p, hsa-miR-6828-5p, hsa-miR-6829-3p, hsa-miR-6829-5p, hsa-miR-6830-3p, hsa-miR-6830-5p, hsa-miR-6831-3p, hsa-miR-6831-5p, hsa-miR-6832-3p, hsa-miR-6832-5p, hsa-miR-6833-3p, hsa-miR-6833-5p, hsa-miR-6834-5p, hsa-miR-6835-3p, hsa-miR-6835-5p, hsa-miR-6836-3p, hsa-miR-6836-5p, hsa-miR-6837-3p, hsa-miR-6837-5p,
hsa-miR-6838-3p, hsa-miR-6838-5p, hsa-miR-6839-3p, hsa-miR-6839-5p, hsa-miR-6840-3p, hsa-miR-6840-5p, hsa-miR-6841-3p, hsa-miR-6842-3p, hsa-miR-6842-5p, hsa-miR-6843-3p, hsa-miR-6844, hsa-miR-6845-3p, hsa-miR-6845-5p, hsa-miR-6846-3p, hsa-miR-6846-5p, hsa-miR-6847-3p, hsa-miR-6847-5p, hsa-miR-6848-3p, hsa-miR-6848-5p, hsa-miR-6849-3p, hsa-miR-6851-5p, hsa-miR-6852-3p, hsa-miR-6852-5p, hsa-miR-6853-3p, hsa-miR-6854-5p,
hsa-miR-6855-3p, hsa-miR-6855-5p, hsa-miR-6856-3p, hsa-miR-6856-5p, hsa-miR-6857-3p, hsa-miR-6857-5p, hsa-miR-6858-3p, hsa-miR-6858-5p, hsa-miR-6859-3p, hsa-miR-6859-5p, hsa-miR-6860, hsa-miR-6862-3p, hsa-miR-6862-5p, hsa-miR-6864-3p, hsa-miR-6864-5p, hsa-miR-6865-3p, hsa-miR-6865-5p, hsa-miR-6866-3p, hsa-miR-6867-3p, hsa-miR-6867-5p, hsa-miR-6868-3p, hsa-miR-6868-5p, hsa-miR-6869-5p, hsa-miR-6870-3p, hsa-miR-6870-5p,
hsa-miR-6871-3p, hsa-miR-6871-5p, hsa-miR-6872-3p, hsa-miR-6872-5p, hsa-miR-6873-3p, hsa-miR-6873-5p, hsa-miR-6874-5p, hsa-miR-6875-3p, hsa-miR-6875-5p, hsa-miR-6876-3p, hsa-miR-6876-5p, hsa-miR-6877-3p, hsa-miR-6877-5p, hsa-miR-6878-3p, hsa-miR-6878-5p, hsa-miR-6879-3p, hsa-miR-6879-5p, hsa-miR-6880-5p, hsa-miR-6881-3p, hsa-miR-6882-3p, hsa-miR-6882-5p, hsa-miR-6883-5p, hsa-miR-6884-3p, hsa-miR-6884-5p, hsa-miR-6885-3p,
hsa-miR-6885-5p, hsa-miR-6886-3p, hsa-miR-6887-3p, hsa-miR-6888-3p, hsa-miR-6888-5p, hsa-miR-6889-3p, hsa-miR-6889-5p, hsa-miR-6890-3p, hsa-miR-6890-5p, hsa-miR-6891-3p, hsa-miR-6891-5p, hsa-miR-6892-3p, hsa-miR-6893-3p, hsa-miR-6893-5p, hsa-miR-6894-3p, hsa-miR-6894-5p, hsa-miR-6895-3p, hsa-miR-6895-5p, hsa-miR-7-1-3p, hsa-miR-7-2-3p, hsa-miR-7-5p, hsa-miR-708-3p, hsa-miR-708-5p, hsa-miR-7106-3p, hsa-miR-7106-5p,
hsa-miR-7107-3p, hsa-miR-7107-5p, hsa-miR-7108-3p, hsa-miR-7108-5p, hsa-miR-7109-3p, hsa-miR-7109-5p, hsa-miR-711, hsa-miR-7110-3p, hsa-miR-7110-5p, hsa-miR-7111-3p, hsa-miR-7111-5p, hsa-miR-7112-5p, hsa-miR-7113-3p, hsa-miR-7113-5p, hsa-miR-7114-3p, hsa-miR-7114-5p, hsa-miR-7151-3p, hsa-miR-7152-3p, hsa-miR-7152-5p, hsa-miR-7153-3p, hsa-miR-7153-5p, hsa-miR-7154-3p, hsa-miR-7154-5p, hsa-miR-7155-3p, hsa-miR-7155-5p,
hsa-miR-7156-3p, hsa-miR-7156-5p, hsa-miR-7157-3p, hsa-miR-7157-5p, hsa-miR-7158-3p, hsa-miR-7158-5p, hsa-miR-7159-3p, hsa-miR-7159-5p, hsa-miR-7160-5p, hsa-miR-7161-3p, hsa-miR-7161-5p, hsa-miR-7162-3p, hsa-miR-7162-5p, hsa-miR-718, hsa-miR-744-3p, hsa-miR-744-5p, hsa-miR-7515, hsa-miR-758-3p, hsa-miR-759, hsa-miR-760, hsa-miR-761, hsa-miR-762, hsa-miR-764, hsa-miR-765, hsa-miR-766-3p,
hsa-miR-766-5p, hsa-miR-767-3p, hsa-miR-767-5p, hsa-miR-769-3p, hsa-miR-769-5p, hsa-miR-770-5p, hsa-miR-7702, hsa-miR-7703, hsa-miR-7704, hsa-miR-7705, hsa-miR-7843-3p, hsa-miR-7843-5p, hsa-miR-7845-5p, hsa-miR-7847-3p, hsa-miR-7849-3p, hsa-miR-7850-5p, hsa-miR-7851-3p, hsa-miR-7852-3p, hsa-miR-7853-5p, hsa-miR-7854-3p, hsa-miR-7855-5p, hsa-miR-7856-5p, hsa-miR-7973, hsa-miR-7974, hsa-miR-7975,
hsa-miR-7977, hsa-miR-802, hsa-miR-8052, hsa-miR-8053, hsa-miR-8054, hsa-miR-8055, hsa-miR-8056, hsa-miR-8057, hsa-miR-8060, hsa-miR-8061, hsa-miR-8062, hsa-miR-8063, hsa-miR-8064, hsa-miR-8065, hsa-miR-8066, hsa-miR-8067, hsa-miR-8068, hsa-miR-8070, hsa-miR-8071, hsa-miR-8072, hsa-miR-8073, hsa-miR-8077, hsa-miR-8079, hsa-miR-8081, hsa-miR-8082,
hsa-miR-8083, hsa-miR-8084, hsa-miR-8085, hsa-miR-8086, hsa-miR-8087, hsa-miR-8088, hsa-miR-8089, hsa-miR-8485, hsa-miR-873-3p, hsa-miR-873-5p, hsa-miR-874-5p, hsa-miR-875-3p, hsa-miR-875-5p, hsa-miR-876-3p, hsa-miR-876-5p, hsa-miR-877-3p, hsa-miR-877-5p, hsa-miR-887-5p, hsa-miR-888-3p, hsa-miR-888-5p, hsa-miR-889-3p, hsa-miR-889-5p, hsa-miR-890, hsa-miR-891a-3p, hsa-miR-891b,
hsa-miR-892a, hsa-miR-892b, hsa-miR-892c-3p, hsa-miR-892c-5p, hsa-miR-9-3p, hsa-miR-9-5p, hsa-miR-920, hsa-miR-921, hsa-miR-922, hsa-miR-924, hsa-miR-92a-1-5p, hsa-miR-92a-2-5p, hsa-miR-92a-3p, hsa-miR-92b-3p, hsa-miR-93-3p, hsa-miR-93-5p, hsa-miR-935, hsa-miR-936, hsa-miR-937-5p, hsa-miR-938, hsa-miR-939-3p, hsa-miR-939-5p, hsa-miR-940, hsa-miR-941, hsa-miR-942-3p,
hsa-miR-942-5p, hsa-miR-943, hsa-miR-944, hsa-miR-95-5p, hsa-miR-9500, hsa-miR-96-3p, hsa-miR-96-5p, hsa-miR-98-3p, hsa-miR-98-5p, hsa-miR-99a-5p, hsa-miR-99b-5p

microRNA set: cell surface (GO:0009986)
